Vibrio cholerae: curated Gene Ontology annotations
Source: UniProt-GOA
Evidence codes: EXP inferred from experiment; IDA direct assay; IMP mutant phenotype; IPI physical interaction

protein-DNA complex (cellular component, GO:0032993)
- crp (Catabolite gene activator): part of, IPI with RefSeq:NC_009457.1 PMID:11489126
- tcpP (OmpR/PhoB-type domain-containing protein): part of, IMP PMID:20679441

negative regulation of DNA-templated transcription (biological process, GO:0045892)
- phoB (Phosphate regulon transcriptional regulatory protein PhoB): involved in, IMP PMID:20659293

symbiont-mediated activation of host apoptosis (biological process, GO:0052151)
- chxA (Cholix toxin): involved in, EXP PMID:31009148

symbiont-mediated hemolysis of host erythrocyte (biological process, GO:0019836)
- tdh (Thermostable hemolysin): involved in, IDA PMID:12101305

symbiont-mediated killing of host cell (biological process, GO:0001907)
- chxA: involved in, EXP PMID:23230295; involved in, EXP PMID:25494717; involved in, EXP PMID:33374361

DNA-binding transcription activator activity (molecular function, GO:0001216)
- tcpP: enables, IMP PMID:20679441

DNA-binding transcription repressor activity (molecular function, GO:0001217)
- crp: enables, IPI with RefSeq:NC_009457.1 PMID:11489126

GDP-perosamine synthase activity (molecular function, GO:0102933)
- rfbE (GDP-perosamine synthase): enables, EXP PMID:11479276

transcription cis-regulatory region binding (molecular function, GO:0000976)
- crp: enables, IPI with RefSeq:NC_009457.1 PMID:11489126
- tcpP: enables, IMP PMID:20679441
